Organism: Mus musculus
Source: Mouse Genome Informatics, Mammalian Phenotype annotations of single-gene genotypes

Genes whose perturbation gives this phenotype (18):
- Bdnf (brain derived neurotrophic factor): Bdnf<tm1Par>/Bdnf<+> PMID:10611369
- Gria1 (glutamate receptor, ionotropic, AMPA1 (alpha 1)): Gria1<tm1Rsp>/Gria1<tm1Rsp> PMID:15344919
- Gtf2ird1 (general transcription factor II I repeat domain-containing 1): Gtf2ird1<tm1Lro>/Gtf2ird1<tm1Lro> PMID:17680805
- Htr1a (5-hydroxytryptamine (serotonin) receptor 1A): Htr1a<tm1Rhn>/Htr1a<tm1Rhn> PMID:11080193
- Lpar1 (lysophosphatidic acid receptor 1): Lpar1<tm1Mcox>/Lpar1<tm1Mcox> PMID:14697676
- Maged1 (MAGE family member D1): Maged1<tm1Tnab>/Y PMID:22457503; Maged1<tm1Tnab>/Maged1<tm1Tnab> PMID:22457503
- Nos1 (nitric oxide synthase 1, neuronal): Nos1<tm1Plh>/Nos1<tm1Plh> PMID:11158630
- Nos3 (nitric oxide synthase 3, endothelial cell): Nos3<tm1Gdk>/Nos3<tm1Gdk> PMID:10964974
- Nr4a2 (nuclear receptor subfamily 4, group A, member 2): Nr4a2<tm1Tpe>/Nr4a2<+> PMID:17457314
- Pcdha: Pcdha<tm4Tyag>/Pcdha<tm4Tyag> PMID:18973563; Pcdha<tm5Tyag>/Pcdha<tm5Tyag> PMID:18973563; Pcdha<tm5.1Tyag>/Pcdha<tm5.1Tyag> PMID:19625505
- Pts (6-pyruvoyl-tetrahydropterin synthase): Pts<tm1Thny>/Pts<tm1Thny> PMID:12734191
- S100a10 (S100 calcium binding protein A10 (calpactin)): S100a10<tm1Pggd>/S100a10<tm1Pggd> PMID:16400147
- Slc18a2 (solute carrier family 18 (vesicular monoamine), member 2): Slc18a2<tm1Edw>/Slc18a2<tm1Edw> PMID:9427250; Slc18a2<tm1Edw>/Slc18a2<+> PMID:9427250
- Slitrk2 (SLIT and NTRK-like family, member 2): Slitrk2<tm1.1Jaru>/Slitrk2<tm1.1Jaru> PMID:35789858
- Snap25 (synaptosomal-associated protein 25): Snap25<tm1Mtaka>/Snap25<tm1Mtaka> PMID:21949876
- Tnc (tenascin C): Tnc<tm1Sia>/Tnc<tm1Sia> PMID:8660327
- Tph1 (tryptophan hydroxylase 1): Tph1<tm2Lex>/Tph1<tm2Lex> PMID:18923670
- Tph2 (tryptophan hydroxylase 2): Tph2<Arg447>/Tph2<Arg447> PMID:15247473; Tph2<Pro447>/Tph2<Pro447> PMID:15247473

Further genes annotated to more specific terms (56):
Adgrl3, Ap3b1, Ap3d1, Apba2, Arhgef10, Bloc1s4, Bloc1s5, Bloc1s6, Cdk5r1, Celf6, Cmya5, Crtc1, Ddc, Disc1, Dtnbp1, En1, En2, Esr2, Foxp2, Fyn, Gch1, Gpr88, Gstm1, Hps1, Hps3,
Hps4, Hps5, Lrp5, Lrtm2, Lyst, Maoa, Mchr1, Mecp2, Mitf, Mpst, Nenf, Pah, Prss57, Rab27a, Rab27b, Rabggta, Rnf180, Slc17a3, Slc25a12, Slc35d3, Slc6a3, Slc6a4, Slc6a8, Slc7a11, Spr,
Stx1a, Taar1, Tdo2, Th, Tnf, Ube3a

Phenotype: abnormal serotonin level
anomaly in the amount of biochemical messenger and regulator, found in the CNS, gastrointestinal tract, and produced by platelets that mediates neurotransmission, gastrointestinal motility, hemostasis, and cardiovascular integrity
Identifier: MP:0005322
Synonyms: abnormal 5-HT level; abnormal 5-hydroxytryptamine level; abnormal enteramine level; abnormal hippophaine level; abnormal hydroxytryptamine level
Parent terms: is a abnormal hormone level
Child terms with annotated genes: abnormal platelet serotonin level (16); increased serotonin level (25); decreased serotonin level (40)
